# Ribosome

Organism: Danio rerio
Source: FishEnrichr library KEGG 2019
Set type: genes taking part in a curated pathway

Genes (134):
- zgc:153322 (zgc:153322)
- mrpl12 (mitochondrial ribosomal protein L12)
- rplp0 (ribosomal protein, large, P0)
- rpl34 (ribosomal protein L34)
- mrpl32 (mitochondrial ribosomal protein L32)
- mrps16 (mitochondrial ribosomal protein S16)
- rps11 (ribosomal protein S11)
- rpl26 (ribosomal protein L26)
- rpl17 (ribosomal protein L17)
- rps18 (ribosomal protein S18)
- rps26 (ribosomal protein S26)
- mrpl19 (mitochondrial ribosomal protein L19)
- rpl24 (ribosomal protein L24)
- rpl7a (ribosomal protein L7a)
- rpl22 (ribosomal protein L22)
- rpl13 (ribosomal protein L13)
- rps3 (ribosomal protein S3)
- mrpl30 (mitochondrial ribosomal protein L30)
- rps21 (ribosomal protein S21)
- mrpl36 (mitochondrial ribosomal protein L36)
- rps27.1 (ribosomal protein S27, isoform 1)
- rps2 (ribosomal protein S2)
- rpl14 (ribosomal protein L14)
- mrpl23 (mitochondrial ribosomal protein L23)
- rpl13a (ribosomal protein L13a)
- rpl36 (ribosomal protein L36)
- faua (FAU ubiquitin like and ribosomal protein S30 fusion a)
- rplp2a (ribosomal protein, large P2a)
- mrps9 (mitochondrial ribosomal protein S9)
- rps7 (ribosomal protein S7)
- mrpl16 (mitochondrial ribosomal protein L16)
- mrps14 (mitochondrial ribosomal protein S14)
- rps4x (ribosomal protein S4 X-linked)
- rpl36a (ribosomal protein L36A)
- rpl21 (ribosomal protein L21)
- mrpl17 (mitochondrial ribosomal protein L17)
- rps26l (ribosomal protein S26, like)
- rps13 (ribosomal protein S13)
- rpl9 (ribosomal protein L9)
- rpl38 (ribosomal protein L38)
- mrpl1 (mitochondrial ribosomal protein L1)
- rpl23 (ribosomal protein L23)
- zgc:114188 (zgc:114188)
- rpl8 (ribosomal protein L8)
- mrps6 (mitochondrial ribosomal protein S6)
- mrps21 (mitochondrial ribosomal protein S21)
- rpl18a (ribosomal protein L18a)
- rps15a (ribosomal protein S15a)
- rpl10a (ribosomal protein L10a)
- mrpl20 (mitochondrial ribosomal protein L20)
- rps20 (ribosomal protein S20)
- rpl27a (ribosomal protein L27a)
- mrps7 (mitochondrial ribosomal protein S7)
- zgc:153325
- rps12 (ribosomal protein S12)
- mrpl3 (mitochondrial ribosomal protein L3)
- mrpl21 (mitochondrial ribosomal protein L21)
- rps28 (ribosomal protein S28)
- zgc:153668 (zgc:153668)
- rpl29 (ribosomal protein L29)
- rpl19 (ribosomal protein L19)
- rplp1 (ribosomal protein lateral stalk subunit P1)
- rpl35 (ribosomal protein L35)
- rps16 (ribosomal protein S16)
- rsl24d1 (ribosomal L24 domain containing 1)
- mrps5 (mitochondrial ribosomal protein S5)
- rpl37a (ribosomal protein L37a)
- mrpl33 (mitochondrial ribosomal protein L33)
- mt-rnr2 (16S RNA, mitochondrial)
- rpl6 (ribosomal protein L6)
- mrps18a (mitochondrial ribosomal protein S18A)
- rps8a (ribosomal protein S8a)
- rps19 (ribosomal protein S19)
- rps24 (ribosomal protein S24)
- mt-rnr1 (12S RNA, mitochondrial)
- rps17 (ribosomal protein S17)
- rpl12 (ribosomal protein L12)
- rps14 (ribosomal protein S14)
- mrpl35 (mitochondrial ribosomal protein L35)
- rps9 (ribosomal protein S9)
- mrpl10 (mitochondrial ribosomal protein L10)
- mrps18c (mitochondrial ribosomal protein S18C)
- rpl11 (ribosomal protein L11)
- rps8b (ribosomal protein S8b)
- rps27a (ribosomal protein S27a)
- rpl39 (ribosomal protein L39)
- rplp2b (ribosomal protein, large P2b)
- rpl28 (ribosomal protein L28)
- rpl23a (ribosomal protein L23a)
- rps10 (ribosomal protein S10)
- mrpl14 (mitochondrial ribosomal protein L14)
- mrpl11 (mitochondrial ribosomal protein L11)
- mrps10 (mitochondrial ribosomal protein S10)
- mrpl22 (mitochondrial ribosomal protein L22)
- rpl3 (ribosomal protein L3)
- mrps2 (mitochondrial ribosomal protein S2)
- mrpl28 (mitochondrial ribosomal protein L28)
- rpl35a (ribosomal protein L35a)
- rpl27 (ribosomal protein L27)
- rpl10 (ribosomal protein L10)
- mrpl34 (mitochondrial ribosomal protein L34)
- rps5 (ribosomal protein S5)
- mrps11 (mitochondrial ribosomal protein S11)
- uba52 (ubiquitin A-52 residue ribosomal protein fusion product 1)
- rps29 (ribosomal protein S29)
- rpl22l1 (ribosomal protein L22-like 1)
- rpl32 (ribosomal protein L32)
- rpl5a (ribosomal protein L5a)
- mrpl4 (mitochondrial ribosomal protein L4)
- rpsa (ribosomal protein SA)
- rps3a (ribosomal protein S3A)
- rpl4 (ribosomal protein L4)
- mrps15 (mitochondrial ribosomal protein S15)
- mrpl2 (mitochondrial ribosomal protein L2)
- mrps12 (mitochondrial ribosomal protein S12)
- rpl31 (ribosomal protein L31)
- mrpl15 (mitochondrial ribosomal protein L15)
- rpl37 (ribosomal protein L37)
- rps25 (ribosomal protein S25)
- mrpl18 (mitochondrial ribosomal protein L18)
- mrps17 (mitochondrial ribosomal protein S17)
- rps15 (ribosomal protein S15)
- rpl30 (ribosomal protein L30)
- rpl15 (ribosomal protein L15)
- rps6 (ribosomal protein S6)
- rpl18 (ribosomal protein L18)
- mrpl27 (mitochondrial ribosomal protein L27)
- rpl7 (ribosomal protein L7)
- rpl5b (ribosomal protein L5b)
- mrpl9 (mitochondrial ribosomal protein L9)
- mrpl13 (mitochondrial ribosomal protein L13)
- rps23 (ribosomal protein S23)
- rps27.2 (ribosomal protein S27, isoform 2)
- mrpl24 (mitochondrial ribosomal protein L24)
